Transcription factor: CRX (cone-rod homeobox)
Species: Homo sapiens
Database: TFLink, small- and large-scale evidence

Targets (5):
- RHO (rhodopsin)
- RBP3 (retinol binding protein 3)
- NR2E3 (nuclear receptor subfamily 2 group E member 3)
- BEST1 (bestrophin 1)
- RS1 (retinoschisin 1)
